Phenotype: Hamartoma
Species: Homo sapiens
Database: Human Phenotype Ontology gene annotations
Description: A disordered proliferation of mature tissues that is native to the site of origin, e.g., exostoses, nevi and soft tissue hamartomas. Although most hamartomas are benign, some histologic subtypes, e.g., neuromuscular hamartoma, may proliferate aggressively such as mesenchymal cystic hamartoma, Sclerosing epithelial hamartoma, Sclerosing metanephric hamartoma.
Identifier: HP:0010566
Parent terms: is a Neoplasm by histology
Child terms with annotated genes: Hamartomatous polyposis (9); Renal hamartoma (8); Cerebral hamartoma (23); Odontoma (2); Hamartoma of the orbital region (26)

Genes with this phenotype in their diseases (11):
- ACTB (actin beta): Becker nevus syndrome (ORPHA:64755, very frequent); CONGENITAL SMOOTH MUSCLE HAMARTOMA, WITH OR WITHOUT HEMIHYPERTROPHY (OMIM:620470, 1/1)
- KLLN (killin, p53 regulated DNA replication inhibitor): Cowden syndrome 4 (OMIM:615107)
- CDC73 (cell division cycle 73): hyperparathyroidism 2 with jaw tumors (OMIM:145001)
- TCTN3 (tectonic family member 3): Orofaciodigital syndrome type 4 (ORPHA:2753, very frequent)
- TBC1D32 (TBC1 domain family member 32): orofaciodigital syndrome IX (OMIM:258865)
- ACVR1 (activin A receptor type 1): fibrodysplasia ossificans progressiva (OMIM:135100)
- NEK9 (NIMA related kinase 9): Nevus comedonicus syndrome (ORPHA:64754, very frequent)
- TFAP2A (transcription factor AP-2 alpha): branchiooculofacial syndrome (OMIM:113620)
- AKT1 (AKT serine/threonine kinase 1): Proteus syndrome (ORPHA:744, frequent)
- DYNC2LI1 (dynein cytoplasmic 2 light intermediate chain 1): short-rib thoracic dysplasia 15 with polydactyly (OMIM:617088)
- PTEN (phosphatase and tensin homolog): Segmental outgrowth-lipomatosis-arteriovenous malformation-epidermal nevus syndrome (ORPHA:137608, frequent)

Further genes annotated to more specific terms (57):
ALK, APC, BMPR1A, CCND1, CDKN1B, CIROZ, CPLANE1, DIS3L2, DLST, FAM149B1, FGF3, FH, GABRA1, GCDH, GLI3, GREM1, IFNG, KIAA0753, KIF1B, KIF7, KRT1, KRT10, MAN2C1, MAX, MDH2,
MSH3, MSH6, MVK, NF1, NF2, NOTCH3, OFD1, PDE6D, PIK3CA, PTCH1, RET, SDHA, SDHAF2, SDHB, SDHC, SDHD, SIX6, SLC25A11, SMAD4, SMO, SOX2, SPRED1, STK11, TIAM1, TMEM127,
TMEM216, TMEM231, TOPORS, TSC1, TSC2, VHL, VPS16
